Organism: Mus musculus
Source: Gene Ontology annotations
Aspect: biological process
Evidence codes: IDA direct assay; IEA electronic annotation; ISO sequence orthology

Genes annotated directly (3):
- Acot3 (acyl-CoA thioesterase 3): involved in, IDA PMID:16940157
- Acot4 (acyl-CoA thioesterase 4): involved in, IEA; ISO
- Acot5 (acyl-CoA thioesterase 5): involved in, IDA PMID:16940157

GO term: unsaturated monocarboxylic acid metabolic process
The chemical reactions and pathways involving unsaturated monocarboxylic acids, any organic acid containing one carboxyl (COOH) group or anion (COO-) and one or more unsaturated C-C bonds.
Identifier: GO:0032789
Synonyms: unsaturated monocarboxylate metabolic process; unsaturated monocarboxylic acid metabolism
Parent terms: is a monocarboxylic acid metabolic process
